Organism: Homo sapiens
Source: Enrichr library PFOCR Pathways 2023
Set type: genes read from a pathway figure of a published paper
Resource: https://pfocr.wikipathways.org/

Genes (12):
- IL10 (interleukin 10)
- TLR4 (toll like receptor 4)
- SMAD3 (SMAD family member 3)
- IL16 (interleukin 16)
- SMAD4 (SMAD family member 4)
- IL22B
- PDGFB (platelet derived growth factor subunit B)
- STAT3 (signal transducer and activator of transcription 3)
- IL22 (interleukin 22)
- SMAD7 (SMAD family member 7)
- MAK (male germ cell associated kinase)
- IL17A (interleukin 17A)

Gene set: PMC7186417 F5
Study: PMC7186417
